Gymnogyps californianus: curated Gene Ontology annotations
Source: UniProt-GOA
Evidence codes: ISS sequence or structural similarity

nuclear estrogen receptor activity (molecular function, GO:0030284)
- ESR1 (Estrogen receptor): enables, ISS

nucleus (cellular component, GO:0005634)
- ESR1: located in, ISS (part of left ovary; part of germinal epithelium of ovary; part of primordial ovarian follicle; part of granulosa cell layer; part of right ovary)

positive regulation of gene expression (biological process, GO:0010628)
- ESR1: involved in, ISS
